Organism: Homo sapiens
Source: ChEA3 tissue library, muscle
Content: genes co-expressed with the factor in samples of this tissue

Co-expressed genes (300):
PIH1D1, CCDC22, TSSC4, SHARPIN, BLVRB, TUT1, TSNARE1, HSPBP1, RNF31, MAP7D1, SH3BP5L, GPS1, SH3GL1P3, KLC2, ATP5MF-PTCD1, SGF29, POLRMT, SCRIB, GPATCH3, NOC4L, PEX14, DHX38, RP11-343C2.11, ZNRD2, PRPF6,
PPP6R2, PNPLA6, MAD1L1, MON1A, PMF1-BGLAP, MUS81, UBE2M, E4F1, CLTB, PRCC, TOM1, KAT5, DDX54, SPAG7, TBL3, RNPEPL1, THAP7, KEAP1, EVI5L, CCDC124, ABCF3, PLEKHM2, CCDC61, NECAB3, APEH,
CTB-50L17.10, RNF220, CEP131, CTBP1, CCDC9, FASTKD4, TMEM161A, MOB2, USP20, TRMT2A, TJAP1, UBXN1, IFRD2, HEXIM2, MAP3K10, ANO8, LENG1, DUS1L, PELI3, SCYL1, PRPF40B, MIB2, WDR24, ECSIT, DMAP1,
MBD1, INO80B, RGS14, PANK4, FUZ, PARD6A, RPAP1, RAD23A, TAF6L, STUB1, MUL1, FXR2, D2HGDH, TMED1, TIMM44, HSF1, WBP2, OCEL1, RNF126, ESS2, DHX16, TAB1, HECTD3, YJU2, KRI1,
BRPF1, GTPBP6, PWWP2B, EIF2B4, XAB2, NPEPL1, SYMPK, METTL25B, GPKOW, NR1H2, CIAO3, AXIN1, TMEM94, ZNF777, CCDC106, FZR1, PCIF1, PMVK, NAA80, GRK2, INTS11, RNF123, NUBP2, SUGP1, FBXW5,
STK11, MYH14, FAM234A, IRF2BP1, SLC66A2, PSMB10, TRMT1, ZNF747, FLII, PCYT2, WDR25, TRIP10, TMEM175, ZBTB7B, DNAJC4, TFEB, STX4, EPN1, MTMR14, BORCS6, MIIP, FO538757.1, CD79B, ADRM1, MBD3,
MEPCE, PPP1R3F, AURKAIP1, WDTC1, CUEDC1, DOHH, HEXD, CLASRP, POLL, ZFYVE19, LRRC23, ZNF524, THAP4, PPAN, SGTA, UQCRC1, ZNF282, CDPF1, THOP1, CHMP6, ELL, IMP4, C19orf47, TUFM, ATG2A,
RTN2, STK25, TMEM120A, MUTYH, ATG4D, ZFP2, ZBTB47, TFPT, REXO4, TRPT1, HDAC11, UBALD1, TOLLIP, ARAF, PPP1R37, GMPR, CUEDC2, FBRSL1, DGAT1, SPTBN4, ZNF212, SCAMP3, ABTB1, SBF1, ZNF205,
TBC1D10B, CAMTA2, PQBP1, MAPKAPK2, TESK1, CFAP46, DHX37, PTGES2, EXOC3, MRPL38, ZNF787, PAF1, NAPRT, PELP1, NLRX1, SELENOO, CLUH, MAP2K2, ATG9A, FASTK, ARMC5, GET3, MED24, RBM42, RNF167,
NUBP1, HAGH, ZNF696, ZNF358, PRMT1, CPTP, MYBBP1A, CCM2, MAPKAPK3, PEX10, VPS37C, TSC2, MED16, PACSIN3, USP19, THEM6, NSUN5, SSNA1, MAF1, ABCD1, CRACDL, ZNF76, CENPB, MRM1, DNAJA3,
GGA3, ZNF579, CDIP1, ULK3, ZNF335, BECN1, COX7A1, NDUFV1, DNTTIP1, ESRRA, TBC1D17, KHK, TMCC2, NOSIP, TSR3, EIF4G1, MRPL23, KLC4, SART1, TRIM3, CTU2, MRPL2, INTS1, DRC4, MLST8,
RP11-599B13.6, RFX1, SPSB3, UBTF, ZNF653, TNIP2, MRM3, DNM2, CXXC1, PPP1R16A, TMEM201, MAP2K3, METTL13, DDX23, TLE5, SH2B2, TIMM29, DUS3L, UCKL1, MRPL55, PCBP4, BOLA1, REPIN1, CNPPD1, ARHGEF10L

Transcription factor: ZBTB17 (zinc finger and BTB domain containing 17)
